# hematopoietic

Organism: Homo sapiens
Source: Harmonizome dataset GeneRIF Biological Term Annotations
Set type: biological term
Association: gene-biological term associations from literature-supported statements describing functions of genes
Measurement: association by literature curation

Genes (541):
ABCB1, ABCG2, ABL1, ACE, ACKR3, AFF1, AFP, AHI1, AHR, AIM2, AKT1, ALAD, ALDH1A1, ALDH1B1, ALK, AMH, ANGPT2, ANGPTL2, ANGPTL3, ANGPTL5, ANXA2, ANXA2R, APOA1, APOBEC3F, APOBEC3G,
AR, ARHGAP1, ARHGAP45, ASB2, ATF2, ATM, AURKA, AURKB, AVEN, B2M, BAX, BBC3, BCL11B, BCL2, BCL2L1, BCL2L11, BCR, BIK, BLM, BMI1, BMP2, BMP4, BMP7, BRD4, BST2,
BTG2, C19orf48P, C3, C3AR1, C4B, CALCA, CASP3, CASP6, CASP9, CBFB, CBL, CCL11, CCL28, CCN3, CCNB1, CCND2, CCNE1, CCNH, CCR5, CD109, CD163, CD164, CD19, CD28, CD33,
CD34, CD38, CD44, CD47, CD63, CD81, CD86, CD9, CD93, CD96, CDC25A, CDC6, CDCP1, CDH1, CDH5, CDK6, CDK7, CDKN1A, CDT1, CDX2, CDX4, CEBPA, CES2, CGRRF1, CHEK1,
CKB, CKLF, CLEC11A, CLSPN, CMAHP, COL7A1, COPS5, CR1L, CRCP, CREB1, CREBBP, CRLF2, CSF1, CSF2, CSF3, CSF3R, CTCF, CTLA4, CTSK, CXCL12, CXCL5, CXCR4, CXXC5, CYBB, CYP26A1,
CYP2B6, CYP3A5, CYSLTR1, DBNL, DDX3Y, DICER1, DIDO1, DKK1, DLL1, DLL4, DNAJA3, DOCK2, DOCK8, DPP4, DPY30, DYRK3, E2F6, ECI2, EEF1A2, EGR1, ELANE, ENG, EPAS1, EPHB4, ERG,
ESR1, ETS1, EZH2, F2R, F5, F8, FANCA, FANCC, FANCL, FAS, FASTK, FBXW7, FERMT3, FES, FEV, FGF1, FGF7, FGFR1, FGFR2, FGFR3, FIP1L1, FLI1, FLNA, FLNB, FLOT1,
FLOT2, FLT1, FLT3, FLT3LG, FMNL1, FN1, FOXO3, FSTL3, FUS, FXN, G6PD, GATA1, GATA2, GIMAP5, GMFG, GMNN, GNA15, GP1BA, GPC3, GPHN, GPLD1, GRB10, GSK3B, GSTA1, GSTM1,
GSTP1, GSTT1, GYPC, HBB, HBG1, HBG2, HCK, HCLS1, HEMGN, HES1, HGF, HHEX, HIF1A, HLA-A, HLA-B, HLA-C, HLA-DRB1, HLA-E, HLA-G, HLX, HMOX1, HOXA10, HOXA9, HOXB4, HOXC4,
HPGDS, HRAS, HSH2D, HSPA1L, HSPB8, ICAM1, ICOS, ID1, ID3, IDH1, IDH2, IDO1, IFI16, IFNA1, IFNA2, IFNG, IGF1, IGF1R, IGF2, IGF2BP1, IGF2BP2, IGF2BP3, IGFBP2, IGFBP4, IHH,
IKZF3, IL10, IL11, IL15, IL18, IL1B, IL2, IL21, IL23R, IL24, IL27RA, IL2RG, IL3, IL32, IL4, IL6, INHBA, IRF5, IRS2, ITCH, ITGA4, ITGA5, ITGA6, ITGA9, ITGAV,
ITGAX, ITGB1, ITGB2, ITGB5, JAG1, JAG2, JAK2, JAK3, JAM2, JAM3, KAT6A, KIR2DL1, KIR2DS1, KIR2DS3, KIR2DS4, KIR2DS5, KIR3DL1, KIT, KITLG, KLF1, KLRC2, KLRK1, KMT2A, KRT7, KSR1,
L3MBTL1, LAIR1, LAT2, LBP, LCN2, LEF1, LILRA6, LILRB1, LIPA, LLGL1, LMO2, LPL, LXN, LYL1, LYN, M6PR, MALT1, MAP2K1, MAP2K2, MAP2K5, MAP4K1, MAPK1, MAPK14, MAPK3, MAPK7,
MBL2, MCAM, MECOM, MET, MGST1, MIA3, MICA, MICB, MIR125B1, MIR126, MIR142, MIR155, MIR17, MIR17HG, MIR21, MIR223, MLH1, MLLT11, MMP14, MMP2, MMP8, MMP9, MN1, MNAT1, MPL,
MSN, MTHFR, MTOR, MYB, MYC, MYH11, NCAM1, NCOR2, NES, NF1, NFATC2, NFE2, NFE2L2, NFIX, NFKB1, NFKB2, NFYA, NGFR, NIP7, NME1, NOD2, NOTCH1, NOX4, NPM1, NQO1,
NR4A3, NRAS, NTF3, NUCLEOLIN, NUP98, OGG1, OPRM1, P2RX7, P2RY14, PAFAH1B1, PAWR, PBX1, PDCD1, PDGFRA, PECAM1, PF4, PGF, PHC1, PICALM, PIGA, PIK3CA, PIK3R1, PLAG1, PLAGL2, PLCB1,
PLCB2, PLCG2, PLSCR1, PML, PPARG, PPP1R13L, PRG4, PRKAB1, PRKCD, PRKD3, PRNP, PROM1, PSENEN, PTK2B, PTPN11, PTPN22, PTPN6, PTPRC, PTX3, PYHIN1, RAC1, RAF1, RAP1A, RAP2C, RAPGEF3,
RARA, RARB, RBAK, RECK, RHOA, RLN1, RNH1, ROCK1, RPS14, RPS19, RPS6KA2, RUNX1, RUNX1T1, RXRG, S1PR1, S1PR5, SCARB1, SELE, SELL, SELPLG, SETD1A, SF3B1, SFRP1, SFRP2, SFTPD,
SH3BP2, SHH, SIRT1, SLC22A16, SMAD1, SMAD4, SMAD5, SMAD6, SMAD7, SMCHD1, SOCS1, SOCS3, SOX11, SOX17, SOX4, SPI1, SPIB, SPN, SPRY1, SPRY2, SPRY4, SQSTM1, SSBP2, SST, STAT1,
STAT3, STAT5A, STAT5B, STMN1, SUPT20H, SYK, SYMPK, TAC1, TAL1, TAL2, TBXT, TCF12, TCF3, TCF7, TEK, TERF1, TERT, TET1, TET2, TET3, TF, TFE3, TFPI, TFRC, TGFB1,
THPO, TIMP3, TINF2, TLR1, TLR10, TLR2, TLR3, TLR4, TLR5, TLR6, TLR7, TLR9, TMPO, TNF, TNFRSF11B, TNFRSF1A, TNFRSF8, TOP1, TP53, TP53BP1, TRIM24, TRIM33, TSHB, TSLP, UBAP2L,
UBC, USF1, VCAM1, VEGFA, VENTX, VTRNA2-1, WAS, WNT3A, WT1, XAB2, XRCC6, YIPF3, ZBTB17, ZBTB32, ZNF300, ZNF521
